Organism: Macaca mulatta
Source: Gene Ontology annotations
Aspect: biological process
Evidence codes: IEA electronic annotation

Genes annotated directly (2):
- NR1D1 (nuclear receptor subfamily 1 group D member 1): involved in, IEA
- SGPP2 (sphingosine-1-phosphate phosphatase 2): involved in, IEA

Further genes annotated to more specific terms (1):
PTPRN

GO term: regulation of type B pancreatic cell proliferation
Any process that modulates the frequency, rate or extent of type B pancreatic cell proliferation.
Identifier: GO:0061469
Parent terms: is a regulation of epithelial cell proliferation
Regulates: regulates type B pancreatic cell proliferation
Child terms with annotated genes: positive regulation of type B pancreatic cell proliferation (1)
